Organism: Drosophila melanogaster
Source: Alliance of Genome Resources curated wild-type expression

Genes expressed here (13):
- chic (chickadee): (adult stage, immunohistochemistry) PMID:25503408
- daw (dawdle): (adult stage, RNA in situ) PMID:18820452
- dsx (doublesex): (embryonic stage 13, immunohistochemistry) PMID:17935627; (embryonic stage 16, immunohistochemistry) PMID:17935627; 2 more
- Fs (Follistatin): (embryonic stage 15, RNA in situ) PMID:18077144; (embryonic stage 16, RNA in situ) PMID:18077144; 1 more
- fs(1)Yb (female sterile (1) Yb): (adult stage, immunohistochemistry) PMID:19433453
- Inx2 (Innexin 2): (adult stage, immunohistochemistry) PMID:26116660; (adult stage, in situ reporter) PMID:26116660
- Madm (MLF1-adaptor molecule): (adult stage, immunohistochemistry) PMID:26792023; (spermatogenesis, immunohistochemistry) PMID:26792023
- Mgtor (Megator): (spermatogenesis, immunohistochemistry) PMID:26714316; (adult stage, immunohistochemistry) PMID:26714316
- piwi (P-element induced wimpy testis): (adult stage, immunohistochemistry) PMID:17872506; (spermatogenesis, immunohistochemistry) PMID:17872506
- Ptp61F (Protein tyrosine phosphatase 61F): (adult stage, RNA in situ) PMID:22580161
- Stat92E (Signal-transducer and activator of transcription protein at 92E): (first instar larval stage, immunohistochemistry) PMID:21350008
- tj (traffic jam): (first instar larval stage, immunohistochemistry) PMID:21350008; (embryonic stage 13, immunohistochemistry) PMID:21350008
- zfh1 (Zn finger homeodomain 1): (embryonic stage 17, immunohistochemistry) PMID:23010510

Further genes annotated to more specific terms (81):
alphaTub85E, apt, arm, bam, betaTub60D, brat, cdi, CG10527, CG13917, chb, cher, chif, chinmo, da, Delta, Diap1, dpp, drpr, E(bx), eIF4E1, eIF4G1, eIF4G2, elfless, esg, eya,
Fas3, fz2, gbb, gish, GlcAT-S, hh, Hipk, how, Hsp60C, htl, Iswi, Jupiter, kirre, Kr, Lam, LamC, Lasp, lin-28, lola, magu, Mef2, Mettl3, mys, Nep2, nrv2,
Nup153, Nup98-96, path, PCNA, Pp1-Y1, PpD5, PpY-55A, ptc, Ras64B, Rbf, Rbp6, Rop, sbb, shg, shv, sns, so, Socs36E, Sox100B, spict, stg, Svil, tai, Trf2, upd1,
vas, Vrp1, Yp1, Yp2, Yp3, zfh2

Structure: somatic cell of testis
A(n) somatic cell that is part of a(n) testis.
Identifier: FBbt:00006031
Parent terms: is a male-specific anatomical entity; is a somatic cell; part of testis
Child terms with annotated genes: testis sheath muscle cell (9); hub cell (32); cyst cell of testis (52); cyst progenitor cell (24); testis sheath epithelial cell (9)
